Phenotype: decreased nuclease activity
Species: Schizosaccharomyces pombe
Database: PomBase single-locus phenotype annotations
Description: A molecular function phenotype in which the observed rate of a nuclease activity is decreased.
Identifier: FYPO:0004253
Synonyms: reduced nuclease activity
Parent terms: is a decreased catalytic activity; is a abnormal nuclease activity
Child terms with annotated genes: decreased nuclease activity during nitrogen starvation (1)

Genes whose perturbation gives this phenotype (1):
- pxd1 (protein Pdx1): pxd1delta (deletion, Enzyme assay data) PMID:25203555; pxd1-A155D,E172A (amino_acid_mutation, Not assayed or wild type, Enzyme assay data) PMID:25203555

Further genes annotated to more specific terms (1):
pnu1
